PNMA1 (Homo sapiens): relations recorded in MSigDB transcription factor motif sets

PNMA1 has its expression controlled by ATP12A; BPTF; CDX2; ETS1; ETS2; ETV7; FOXA1; FOXA2; FOXI1; GATA4; HLF; HNF1A; HSF1; HSF2; MEF2A; MYB; MYOD1; NFIL3; POU2F1; POU3F2; REPIN1; TAL1; TBP; TCF3; TCF4.
PNMA1 has its expression controlled by TFAP4; VSX1; ZBTB18; ZNF384.